Compounds and their targets, Probes & Drugs
Organism: Homo sapiens

PD179041: CCND2 (cellular pActivity 7.0); CDK4 (cellular pActivity 7.0)
CDK4/6-IN-12: CCND3 (biochemical pActivity 5.87); CDK4 (biochemical pActivity 5.87)
RO0150463-000: CCNE1 (biochemical pActivity 5.7); CCNE2 (biochemical pActivity 5.7); CDK2 (biochemical pActivity 5.7)
PD005625: CCNE1 (biochemical pActivity 6.22); CCNE2 (biochemical pActivity 6.22); CDK2 (biochemical pActivity 6.22)
PD238114: CCNE1 (cellular pActivity 5.64); CDK2 (cellular pActivity 5.64)
PD005135: CCNE1 (cellular pActivity 6.0); CDK2 (cellular pActivity 6.0)
PD238112: CCNE1 (cellular pActivity 6.01); CDK2 (cellular pActivity 6.01)
PD238111: CCNE1 (cellular pActivity 6.33); CDK2 (cellular pActivity 6.33)
PD238113: CCNE1 (cellular pActivity 6.59); CDK2 (cellular pActivity 6.59)
PD238103: CCNE1 (cellular pActivity 7.12); CDK2 (cellular pActivity 7.12)
PD238097: CCNE1 (cellular pActivity 7.28); CDK2 (cellular pActivity 7.28)
PD238104: CCNE1 (cellular pActivity 7.37); CDK2 (cellular pActivity 7.37)
PD238157: CCNE1 (cellular pActivity 7.43); CDK2 (cellular pActivity 7.43)
PD238417: CCNE1 (cellular pActivity 7.6); CDK2 (cellular pActivity 7.6)
PD238702: CCNE1 (cellular pActivity 7.62); CDK2 (cellular pActivity 7.62)
PD238100: CCNE1 (cellular pActivity 7.72); CDK2 (cellular pActivity 7.72)
PD238110: CCNE1 (cellular pActivity 7.92); CDK2 (cellular pActivity 7.92)
PD238098: CCNE1 (cellular pActivity 7.96); CDK2 (cellular pActivity 7.96)
PD238005: CCNE1 (cellular pActivity 8.05); CDK2 (cellular pActivity 8.05)
PD238099: CCNE1 (cellular pActivity 8.1); CDK2 (cellular pActivity 8.1)
PD238096: CCNE1 (cellular pActivity 8.22); CDK2 (cellular pActivity 8.22)
PD238101: CCNE1 (cellular pActivity 8.22); CDK2 (cellular pActivity 8.22)
PD238094: CCNE1 (cellular pActivity 8.3); CDK2 (cellular pActivity 8.3)
PD238102: CCNE1 (cellular pActivity 8.3); CDK2 (cellular pActivity 8.3)
PD238106: CCNE1 (cellular pActivity 8.3); CDK2 (cellular pActivity 8.3)
PD238105: CCNE1 (cellular pActivity 8.7); CDK2 (cellular pActivity 8.7)
JZ128: CCNH (biochemical pActivity 5.46); CDK7 (biochemical pActivity 5.46); PKN3 (inhibitor; covalent; biochemical pActivity 6.92; cellular pActivity 7.0)
JWZ-5-13: CCNH (biochemical pActivity 7.7); CDK7 (biochemical pActivity 7.7); MNAT1 (biochemical pActivity 7.7)
PP-C12: CCNK (biochemical pActivity 5.7); CDK12 (biochemical pActivity 5.7)
PP-C8: CCNK (biochemical pActivity 6.19); CDK12 (biochemical pActivity 6.19)
HQ461: CCNK (biochemical pActivity 6.34; cellular pActivity 6.88); CDK12 (biochemical pActivity 6.34; cellular pActivity 6.88); DDB1 (biochemical pActivity 6.34; cellular pActivity 6.88)
dCeMM2: CCNK (biochemical pActivity 6.4); CDK12 (biochemical pActivity 6.4)
dCeMM3: CCNK (biochemical pActivity 6.4); CDK12 (biochemical pActivity 6.4)
dCeMM4: CCNK (biochemical pActivity 6.4); CDK12 (biochemical pActivity 6.4)
UNC0064-12: CCNK (biochemical pActivity 6.58); CDK12 (biochemical pActivity 6.58); CDK13 (biochemical pActivity 6.81)
PP-C6: CCNK (biochemical pActivity 6.92); CDK12 (biochemical pActivity 6.92)
tambiciclib: CCNK (biochemical pActivity 8.05); CDK9 (biochemical pActivity 8.05)
DS34: CCNK (cellular pActivity 6.22); CDK12 (cellular pActivity 6.22)
DS35: CCNK (cellular pActivity 6.61); CDK12 (cellular pActivity 6.61)
DS15: CCNK (cellular pActivity 6.74); CDK12 (cellular pActivity 6.74)
